# granisetron

Organism: Homo sapiens
Source: DrugCentral

Targets (8):
- CHRNA4 (cholinergic receptor nicotinic alpha 4 subunit): pKi 4.42; ion channel
- SLC22A2 (solute carrier family 22 member 2): pIC50 5.37; transporter
- SLC47A1 (solute carrier family 47 member 1): pIC50 5.3; transporter
- CHRNA3 (cholinergic receptor nicotinic alpha 3 subunit): pKi 4.17; ion channel
- CHRNB2 (cholinergic receptor nicotinic beta 2 subunit): pKi 4.42; ion channel
- HTR3B (5-hydroxytryptamine receptor 3B): pKi 8.8; ion channel
- KCNH2 (potassium voltage-gated channel subfamily H member 2): pIC50 5.428; ion channel
- HTR3A (5-hydroxytryptamine receptor 3A): antagonist; mechanism of action; pKi 8.7; ion channel
